Organism: Homo sapiens
Source: Enrichr library Rummagene transcription factors
Set type: gene sets mined from supplementary tables of open-access papers
Resource: https://rummagene.com/

Genes (38):
RPS8 TMEM125 PTPRF CCDC24 EIF2B3 ERI3 TIE1 PLK3 KIF2C HPDL IPO13 SLC2A1 TOE1 TMEM53 PTCH2 EBNA1BP2 DYNLT4 CDC20 ZSWIM5 MPL KDM4A UROD DPH2 CFAP57 ELOVL1
ATP6V0B KLF17 B4GALT2 DMAP1 ARTN RNF220 MUTYH ST3GAL3 MED8 HECTD3 SLC6A9 HYI SZT2

Gene set: PMC3348545-NIHMS263168-supplement-3.pdf-41-ZNF691 ZNF691
Study: PMC3348545
